Gene set: KYSE-410
Species: Homo sapiens
Database: Enrichr library DepMap CRISPR GeneDependency CellLines 2023
Set type: genes whose CRISPR knockout reduces the fitness of a cancer cell line
Resource: https://depmap.org/

Genes (529):
AARS2, AASDHPPT, ADAT3, ADRM1, AGAP9, AIFM1, ALDOC, AMY2A, ANKRD49, AQP7, ARHGAP11A, ARHGEF5, ARHGEF7, ARID2, ARPC2, ATIC, ATP2B1, ATP5ME, ATP5MG, ATP5PF, ATP5PO, ATP6V0E1, ATXN10, BAP1, BARD1,
BAZ1B, BCS1L, BIRC6, BLTP2, BNIP2, BRAP, BRD1, BRD2, BTAF1, C18ORF21, C1D, C1QBP, C22orf39, C9orf78, CAD, CAPRIN1, CARS2, CCDC12, CCDC137, CCNC, CCT8L2, CD177, CD276, CDIN1, CDK6,
CEP43, CEPT1, CHTF8, CLPB, CLTCL1, CMC1, CMIP, CNOT9, CNTNAP3, COA5, COG2, COIL, COMT, COX19, COX6C, COXFA4, CPAMD8, CSDE1, CSF3, CTDNEP1, CUL2, CWC25, CXADR, CXXC1, CYB5R4,
CYC1, DCAF15, DCP2, DCPS, DDA1, DDX28, DGCR6, DGCR6L, DHRS13, DICER1, DIP2B, DLST, DNAJA1, DNLZ, DOLK, DPH1, DPY30, DRAP1, DROSHA, DUXA, E2F3, EAF1, EARS2, EEF1A1, EFR3A,
EIF1AY, EIF5AL1, EMC1, ENO1, EPC1, ERAL1, ERBB2, ERBB3, ERCC1, ERCC4, EXOC4, FAAP100, FAAP20, FADD, FAM222B, FAM50A, FANCD2, FANCI, FANCL, FARS2, FASTKD5, FBLIM1, FCGR1A, FCHO2, FGFR1OP2,
FLII, FLOT2, FOXK1, FOXM1, GADD45GIP1, GART, GET1, GFM1, GLMN, GMNN, GOLGA6B, GOLGA6D, GOLGA6L6, GOLGA8N, GOLGA8R, GP1BB, GPR179, GRHL2, GRK2, GRSF1, GSDMA, GSDMB, GTPBP10, GTSE1, H2AC25,
H2BC3, H3-3B, H3-4, H4C1, HAPSTR1, HARS2, HDHD5, HEATR3, HECTD1, HEXIM1, HIKESHI, HK2, HSD17B10, HSD17B12, HSPA13, ICE2, IDH3A, IGLON5, IMPDH2, INHBE, INTS10, INTS13, INTS14, INTS15, INTS4,
IREB2, IRF2BP2, ISYNA1, JAZF1, JMJD6, JTB, JUNB, KCTD10, KDM8, KIF14, KIF15, KLF5, KRABD5, KRAS, KRT33A, KRTAP10-1, KRTAP10-9, KRTAP21-1, KRTAP4-3, KRTAP4-8, KRTAP5-3, KRTAP9-6, LAGE3, LAMTOR4, LARS2,
LCE1B, LCE1F, LCE2C, LGALS9, LGALS9B, LIN54, LIN9, LRRC37A2, LRRC3C, LSM12, LSM14A, LYRM9, MAPKAP1, MARCHF5, MARCHF6, MAST2, MBTPS2, MCM8, MCM9, MCMBP, MED10, MED15, MED16, MED19, MED23,
MED24, MED7, METTL15, METTL17, MGAT1, MIB1, MIEN1, MIOS, MMGT1, MOGAT2, MPHOSPH6, MPV17L2, MRE11, MRGPRX3, MRM2, MRM3, MRPL11, MRPL12, MRPL14, MRPL15, MRPL16, MRPL17, MRPL18, MRPL19, MRPL20,
MRPL22, MRPL23, MRPL24, MRPL28, MRPL40, MRPL48, MRPL50, MRPL54, MRPL58, MRPL9, MRPS15, MRPS18B, MRPS2, MRPS25, MRPS27, MRPS6, MSL1, MTHFD1, MTO1, MUC20, MYBL2, MYO18A, NAA35, NACA2, NARS2,
NCKAP1, NDE1, NDUFA8, NDUFAF7, NDUFB1, NDUFS1, NDUFS2, NDUFV1, NEK8, NEUROD2, NIPBL, NOS2, NPEPPS, NPM1, NR2C2AP, NSMCE1, NSMCE2, NSMCE4A, NSUN4, NSUN5, NUP35, NUTM2A, NXT1, OLA1, OR10H1,
OR4K1, OR4N2, OR6C6, OR8A1, ORC3, ORMDL3, OST4, PAK2, PARL, PARN, PARS2, PAXIP1, PC, PDCD6, PDE12, PFAS, PGAP3, PHF12, PI4KB, PIK3CA, PIPOX, PKN2, PMVK, PNMT, POLE3,
POLG, POLR2M, POTEF, PPA2, PPARG, PPIH, PPP1R1B, PPP6C, PPP6R3, PRAMEF18, PRAMEF20, PRDM10, PROCA1, PRORP, PRPF39, PSMG1, PTCD1, PTDSS1, PTK2, PYM1, QRSL1, RAB10, RAB34, RAB35, RAB6A,
RABGEF1, RAD51B, RAF1, RANBP1, RANBP3, RARG, RARS2, RASA4, RCC1L, RCOR1, REXO2, RFC1, RFWD3, RGP1, RGPD4, RGS19, RHBDF1, RICTOR, RIMBP3, RMND5A, RNASEH2A, RNASEH2C, RNASEK, RNF168, RNH1,
RPL13A, RPL15, RPL21, RPL23A, RPL35A, RPL36A, RPL6, RPL7L1, RPP25L, RPS10, RPS2, RPSA, RPUSD4, RRAGA, RRAGC, RRN3, RSRC2, RTN4R, RTRAF, RXRA, SDHB, SEC23B, SEPHS2, SEPTIN5, SETDB1,
SEZ6, SHLD1, SHLD2, SIGLEC11, SINHCAF, SLC25A1, SLC25A18, SLC25A26, SLC2A1, SLC30A9, SLC33A1, SLC39A10, SLC3A2, SLC4A7, SLC7A1, SLC7A5, SLC7A6, SMARCA4, SMARCD1, SMG1, SMG8, SMIM3, SNRNP48, SNRPD3, SOX9,
SPATA31A7, SPRR1B, SREBF1, SSBP1, SSR2, STAMBP, STARD3, STRIP1, STX4, STXBP3, SUPT3H, SUZ12, SVBP, SYNCRIP, TACC3, TADA1, TAF1D, TAF6L, TAFAZZIN, TANGO2, TBX1, TCAP, TCEAL9, TEN1, TENT4B,
TFAP4, TGFBR1, TGFBR2, THAP7, THOC6, TIMM17A, TIMM8A, TIPRL, TKT, TLCD1, TLN1, TMEM201, TMEM242, TMEM41B, TMEM54, TMSB10, TMT1A, TMX2, TNPO1, TNS3, TP63, TPRKB, TRAF4, TRIT1, TRMT10C,
TRMT2A, TRMT6, TRNAU1AP, TRUB2, TSC22D2, TSLIG3B, TUFM, TWNK, TXNRD1, UAP1, UBA5, UBA6, UBE2H, UBE2T, UBE2V1, UBE3D, UCHL5, UFC1, UFM1, UMPS, UNC119, UNC50, UQCR10, UQCRB, UQCRQ,
USP18, USP30, UTP14A, VEZT, VMA21, VPS16, VPS26A, VPS29, VPS52, VPS53, VPS54, WARS2, WDR36, WDR70, WDR73, XCL1, XRCC2, YME1L1, YWHAZ, ZBTB7A, ZC3H3, ZCCHC7, ZDHHC8, ZFP36L2, ZNF143,
ZNF217, ZNF417, ZNF587, ZNF593
